# PMC1635984__F3

Organism: Homo sapiens
Source: Harmonizome dataset PFOCR Pathway Figure Associations 2024
Set type: pathway
Association: protein-pathway associations extracted from figures in published literature
Measurement: association by literature curation

MRNA expression levels in TGFBeta-treated T84 epithelial cells compared to control cell culture (Pathway Figure Optical Character Recognition, )

Genes (29):
AKT2, APC, CREBBP, CTNNB1, CUL1, DVL2, EGF, EGFR, FGF1, FZD4, GRB10, GRB2, IGF1, IGF2, LEF1, MAPK1, MYC, NLK, PTEN, RBX1, RRAS, SKP1, SMAD4, SMAD7, SOS1,
SOS2, TLE1, WNT2, WNT4

Study: PMC1635984
Link: https://pfocr.wikipathways.org/figures/PMC1635984__F3.html
